# KEGG_CELL_CYCLE

Organism: Homo sapiens
Source: MSigDB 2026.2.Hs, KEGG legacy pathways

Cell cycle. Mitotic cell cycle progression is accomplished through a reproducible sequence of events, DNA replication (S phase) and mitosis (M phase) separated temporally by gaps known as G1 and G2 phases. Cyclin-dependent kinases (CDKs) are key regulatory enzymes, each consisting of a catalytic CDK subunit and an activating cyclin subunit. CDKs regulate the cell's progression through the phases of the cell cycle by modulating the activity of key substrates. Downstream targets of CDKs include transcription factor E2F and its regulator Rb. Precise activation and inactivation of CDKs at specific points in the cell cycle are required for orderly cell division. Cyclin-CDK inhibitors (CKIs), such as p16Ink4a, p15Ink4b, p27Kip1, and p21Cip1, are involved in the negative regulation of CDK activities, thus providing a pathway through which the cell cycle is negatively regulated. Eukaryotic cells respond to DNA damage by activating signaling pathways that promote cell cycle arrest and DNA repair. In response to DNA damage, the checkpoint kinase ATM phosphorylates and activates Chk2, which in turn directly phosphorylates and activates p53 tumor suppressor protein. p53 and its transcriptional targets play an important role in both G1 and G2 checkpoints. ATR-Chk1-mediated protein degradation of Cdc25A protein phosphatase is also a mechanism conferring intra-S-phase checkpoint activation.

Members (125):
CDK6, ANAPC10, MCM7, BUB1, ANAPC1, CUL1, GADD45B, ORC2, PKMYT1, CDC16, ATM, YWHAE, MCM4, WEE1, TGFB3, SKP1, MCM6, ORC6, CDKN1A, SMAD4, GADD45A, SKP2, CDKN2C, ABL1, TTK,
SMAD3, MCM5, SMC3, ORC1, ANAPC13, ANAPC5, CHEK2, EP300, SKP1P2, CDK7, E2F2, ORC3, CDKN2D, PTTG2, YWHAG, CDKN1B, TP53, CDC27, RAD21, HDAC2, RBL1, CCNB1, CCND1, CREBBP, ANAPC2,
CDKN2B, PLK1, ANAPC7, GSK3B, CDKN2A, TGFB2, GADD45G, CCND2, CCND3, CCNA1, CDC14B, CDC25C, ANAPC4, FZR1, E2F3, CCNH, CDC25B, CHEK1, ESPL1, PCNA, WEE2, ZBTB17, BUB3, YWHAH, YWHAB,
MAD1L1, YWHAZ, SFN, CCNB3, CDC26, CDC23, MDM2, TGFB1, RBX1, SMC1B, E2F1, E2F5, PTTG1, CDK1, CDC6, CDK2, MAD2L1, BUB1B, YWHAQ, DBF4, CDC25A, MYC, TFDP2, ATR, PRKDC,
MAD2L2, SMAD2, MCM2, CDC14A, STAG1, CDC7, CCNA2, TFDP1, ANAPC11, ORC4, CCNE2, CDK4, RB1, ORC5, HDAC1, CCNB2, CDC45, E2F4, MCM3, STAG2, CDKN1C, CDC20, RBL2, CCNE1, SMC1A

Exact source: hsa04110
